# UBTF

Organism: Homo sapiens
Source: Enrichr library Enrichr Submissions TF-Gene Coocurrence
Set type: genes that most often occur with a transcription factor in gene lists submitted by users
Resource: http://amp.pharm.mssm.edu/Enrichr

Genes (299):
ACIN1, ACLY, ACTB, ACTG1, ACTN1, ACTN4, AHNAK, ALDOA, ARHGDIA, ARHGEF2, ARID1A, ARID1B, ATF4, ATP1A1, ATP2A2, AURKB, BAZ1B, BCLAF1, BHLHE40, BRD2, CALM1, CALR, CBX5, CCND1, CCT3,
CDC5L, CDKN1A, CELSR1, CFL1, CHD3, CHD4, CIRBP, CLTC, CSE1L, CTCF, CTDSP2, CTNNB1, DDB1, DDOST, DDR2, DDX17, DDX21, DDX3X, DDX5, DEK, DHX15, DHX9, DKC1, DNAJA1, DNMT1,
DNMT3A, DNPEP, DPYSL2, DUSP6, DYNC1H1, EEF1A1, EEF2, EFTUD2, EGR1, EIF1, EIF3A, EIF3B, EIF4A1, EIF4G1, EIF4G2, EIF5, EIF5A, ELAVL1, ENO1, EP300, EPRS1, EWSR1, FANCA, FASN, FEN1,
FKBP4, FLNA, FLNB, FOS, FOSL2, FOXO3, FSCN1, FUBP1, FUS, G3BP1, GAPDH, GNAI2, GNAS, GPI, GTF2I, GTPBP4, H2AX, HCFC1, HDGF, HHAT, HMGA1, HMGB1, HMGB2, HNRNPA0, HNRNPA1,
HNRNPA2B1, HNRNPAB, HNRNPC, HNRNPD, HNRNPF, HNRNPH1, HNRNPK, HNRNPL, HNRNPM, HNRNPR, HNRNPU, HNRNPUL1, HOOK1, HOOK2, HSP90AA1, HSP90AB1, HSPA4, HSPA5, HSPA8, HSPA9, HSPD1, HSPH1, HUWE1, IGF1R, ILF3,
IRF2BP2, ITM2C, JARID2, JUN, JUNB, JUND, KHSRP, KPNB1, LARP1, LASP1, LMNA, LMNB1, LRIG1, LUC7L3, MACF1, MARCKSL1, MAT2A, MATR3, MAX, MAZ, MCL1, MCM2, MCM3, MCM4, MCM5,
MCM6, MCM7, MEF2D, MIDN, MKI67, MLF2, MRPS12, MRPS7, MYBBP1A, MYC, MYH9, MYO18A, NAP1L1, NASP, NCOA3, NCOR1, NCOR2, NFIC, NOL6, NOLC1, NONO, NOP2, NOP56, NOP58, NPM1,
NUCLEOLIN, NUMA1, P4HB, PABPC1, PABPN1, PARP1, PCBP1, PCBP2, PCNA, PDPK1, PFN1, PHB2, PITRM1, PKM, PKN1, PLEC, PNN, POLR1B, POLR1G, POLR2A, PPIA, PRKCSH, PRMT1, PRNP, PRPF19,
PRPF8, PSMA7, PTBP1, PTMA, PUF60, PXDN, RACK1, RALY, RAN, RANGAP1, RBBP4, RBM14, RBM25, RBM39, RCC1, RCC2, RPA1, RPL8, RPLP0, RPS3, RPS5, RPS9, RRM2, RTN4, RUVBL2,
SAFB, SERBP1, SERPINH1, SET, SF1, SF3A1, SF3B1, SF3B2, SF3B3, SFPQ, SIN3A, SLC2A1, SLC3A2, SMAD3, SMAD7, SMARCA4, SMARCC1, SMARCC2, SMC1A, SMC3, SMC4, SNRNP70, SP1, SPTBN1, SQSTM1,
SRCAP, SREBF1, SRRM1, SRRM2, SRRT, SRSF1, SRSF2, SRSF3, SRSF5, SRSF6, SRSF7, SSRP1, STAT3, STIP1, STMN1, SYNCRIP, TARDBP, TBL1XR1, TCF3, TCOF1, THRAP3, TMPO, TOP1, TOP2A, TPM1,
TRAF3, TRIM28, TUBA1B, TUBB, TUBB4B, U2AF2, UBC, UBE2I, UHRF1, USP7, VARS1, VCP, VEGFA, VIM, WNK1, XPO1, YBX1, YWHAE, YWHAZ, YY1, ZBTB7A, ZC3H4, ZFP36L1, ZMYND8
